Disease: Sudden episodic apnea
Species: Homo sapiens
Database: DisGeNET, all sources
UMLS: C4025671
Class: Disease or Syndrome

Score 0.1 to 0.3 (14):
- SLC25A20 (solute carrier family 25 member 20)
- CHAT (choline O-acetyltransferase)
- CHRNE (cholinergic receptor nicotinic epsilon subunit)
- COL13A1 (collagen type XIII alpha 1 chain)
- MYO9A (myosin IXA)
- SLC18A3 (solute carrier family 18 member A3)
- SLC25A1 (solute carrier family 25 member 1)
- SNAP25 (synaptosome associated protein 25)
- VAMP1 (vesicle associated membrane protein 1)
- FARS2 (phenylalanyl-tRNA synthetase 2, mitochondrial)
- SLC5A7 (solute carrier family 5 member 7)
- SLC39A8 (solute carrier family 39 member 8)
- SYT2 (synaptotagmin 2)
- AGRN (agrin)
